Transcription factor: HB21 (AT2G18550)
Organism: Arabidopsis thaliana
Source: AGRIS AtRegNet (part 3 of 3)

DAP-seq targets, PMID 27203113, continued:
AT5G42370, AT5G42500, AT5G42530, AT5G42591, AT5G42635, AT5G42660, AT5G42680, AT5G42740, AT5G42930, AT5G43065, AT5G43066, AT5G43120, AT5G43405, AT5G43410, AT5G43420, AT5G43460, AT5G43730, AT5G43740, AT5G43745, AT5G43870, AT5G44040, AT5G44050, AT5G44150, AT5G44350, AT5G44360,
AT5G44417, AT5G44470, AT5G44565, AT5G44568, AT5G44572, AT5G44580, AT5G44680, AT5G44720, AT5G44820, AT5G44830, AT5G44860, AT5G44900, AT5G44910, AT5G45170, AT5G45200, AT5G45230, AT5G45275, AT5G45480, AT5G45500, AT5G45560, AT5G45650, AT5G45660, AT5G45720, AT5G45850, AT5G45880,
AT5G45950, AT5G45960, AT5G45973, AT5G45990, AT5G46000, AT5G46080, AT5G46170, AT5G46195, AT5G46295, AT5G46490, AT5G46530, AT5G46580, AT5G46600, AT5G46610, AT5G46630, AT5G46645, AT5G46730, AT5G46874, AT5G46930, AT5G47020, AT5G47050, AT5G47060, AT5G47225, AT5G47250, AT5G47290,
AT5G47435, AT5G47440, AT5G47530, AT5G47550, AT5G47940, AT5G47970, AT5G47980, AT5G48050, AT5G48110, AT5G48175, AT5G48210, AT5G48420, AT5G48550, AT5G48560, AT5G48610, AT5G48730, AT5G48860, AT5G48900, AT5G49120, AT5G49138, AT5G49140, AT5G49280, AT5G49320, AT5G49370, AT5G49390,
AT5G49700, AT5G49800, AT5G49860, AT5G49870, AT5G50010, AT5G50011, AT5G50012, AT5G50020, AT5G50115, AT5G50150, AT5G50175, AT5G50220, AT5G50270, AT5G50335, AT5G50361, AT5G50460, AT5G50760, AT5G50860, AT5G50910, AT5G50915, AT5G51080, AT5G51105, AT5G51130, AT5G51310, AT5G51490,
AT5G51500, AT5G51520, AT5G51560, AT5G51670, AT5G51730, AT5G51770, AT5G51790, AT5G52055, AT5G52065, AT5G52140, AT5G52430, AT5G52490, AT5G52500, AT5G52650, AT5G52670, AT5G52720, AT5G52780, AT5G52882, AT5G52990, AT5G53010, AT5G53050, AT5G53100, AT5G53140, AT5G53220, AT5G53320,
AT5G53380, AT5G53486, AT5G53500, AT5G53740, AT5G53742, AT5G53770, AT5G53790, AT5G53900, AT5G53940, AT5G53960, AT5G54010, AT5G54020, AT5G54130, AT5G54145, AT5G54200, AT5G54215, AT5G54240, AT5G54300, AT5G54360, AT5G54400, AT5G54480, AT5G54520, AT5G54661, AT5G54700, AT5G54760,
AT5G54790, AT5G55010, AT5G55040, AT5G55131, AT5G55140, AT5G55150, AT5G55270, AT5G55340, AT5G55350, AT5G55410, AT5G55460, AT5G55530, AT5G55560, AT5G55650, AT5G55660, AT5G55896, AT5G55970, AT5G56040, AT5G56325, AT5G56460, AT5G56770, AT5G56850, AT5G56865, AT5G56890, AT5G57000,
AT5G57060, AT5G57070, AT5G57123, AT5G57150, AT5G57250, AT5G57330, AT5G57340, AT5G57345, AT5G57391, AT5G57400, AT5G57480, AT5G57500, AT5G57510, AT5G57610, AT5G57625, AT5G57655, AT5G57670, AT5G57700, AT5G57785, AT5G57790, AT5G57970, AT5G58300, AT5G58330, AT5G58390, AT5G58400,
AT5G58410, AT5G58510, AT5G58530, AT5G58660, AT5G58680, AT5G58830, AT5G58900, AT5G59100, AT5G59130, AT5G59350, AT5G59480, AT5G59530, AT5G59540, AT5G59660, AT5G59732, AT5G59760, AT5G59790, AT5G59845, AT5G59990, AT5G60010, AT5G60022, AT5G60090, AT5G60190, AT5G60400, AT5G60460,
AT5G60670, AT5G60760, AT5G60966, AT5G60978, AT5G60980, AT5G61170, AT5G61240, AT5G61280, AT5G61290, AT5G61300, AT5G61340, AT5G61345, AT5G61370, AT5G61560, AT5G61605, AT5G61660, AT5G61670, AT5G61750, AT5G61800, AT5G61970, AT5G61997, AT5G62110, AT5G62290, AT5G62370, AT5G62580,
AT5G62730, AT5G62750, AT5G62770, AT5G62780, AT5G62860, AT5G62910, AT5G62930, AT5G63085, AT5G63087, AT5G63100, AT5G63135, AT5G63180, AT5G63190, AT5G63225, AT5G63240, AT5G63250, AT5G63350, AT5G63410, AT5G63550, AT5G63690, AT5G63820, AT5G63905, AT5G63940, AT5G63960, AT5G63990,
AT5G64100, AT5G64250, AT5G64320, AT5G64341, AT5G64342, AT5G64343, AT5G64395, AT5G64430, AT5G64550, AT5G64552, AT5G64650, AT5G64680, AT5G64820, AT5G64980, AT5G65180, AT5G65207, AT5G65250, AT5G65305, AT5G65340, AT5G65620, AT5G65650, AT5G65660, AT5G65676, AT5G65900, AT5G65925,
AT5G66050, AT5G66070, AT5G66260, AT5G66310, AT5G66420, AT5G66550, AT5G66560, AT5G66567, AT5G66590, AT5G66650, AT5G66740, AT5G66815, AT5G66817, AT5G66820, AT5G66940, AT5G67020, AT5G67050, AT5G67220, AT5G67350, AT5G67411, AT5G67430, AT5G67490, AT5G67610, AT5MAT, ATB BETA,
ATBETAFRUCT4, ATCAD4, ATCRT1, ATCSA-1, ATCSLA09, ATCSLA15, ATERDJ2A, ATG12A, ATG18D, ATG18H, ATG8E, ATG8H, ATGA2OX1, ATGLR1.2, ATH1, AtHB23, ATI1, AtIPCS1, ATK4, ATL15, ATL4, ATM1, ATMAP65-6, ATMDAR2, ATML1,
ATMRK1, ATMS1, ATO, ATOZI1, ATPC1, AtPOT1a, ATRER1C1, ATS, AtS40-3, ATSPS4F, AUD1, AUF1, AUX1, AVP1, AXR3, AXS1, AXS2, AZG1, AZG2, AZI1, B160, B70, BAG1, BAG2, BAG4,
BAG5, BAM2, BAP2, BARS1, BASL, BAT1, BBD1, BBX12, BBX15, BBX18, BBX27, BBX8, BCAT3, BCCP2, BDG1, BEE2, BETA-VPE, BFT, BG3, BGAL1, BGAL4, BGAL5, BGAL8, BGLU18, BGLU19,
BGLU21, BGLU22, BGLU25, BGLU28, BGLU29, BGLU31, BGLU40, BGLU46, BGLU5, BGLU9, BHLH100, BHLH101, bHLH115, BHLH32, BHLH92, BIL4, BIN2, BIOF, BIP1, BIP2, BLH1, BLH11, BLH2, BLH4, BLH5,
BLI, BME3, BOB1, BOP2, BOR1, BR6OX2, BRG3, BRL2, BRL3, BRU6, BRX-LIKE3, BRXL4, BSK1, BSK11, BSK2, BSK5, BSM, BSMT1, BUD2, BXL1, bZIP2, BZIP27, BZIP34, bZIP44, BZIP60,
bZIP70, bZIP75, BZIP9, C/VIF2, CAD5, CAD6, CAL, CALS1, CAM2, CAM7, CAM8, CAMBP25, Cand1, Cand6, Cand7, Cand8, CARAB-AK-LYS, CAT2, CAX1, CAX3, CBF2, CBL7, CBL9, CBSX5, CBSX6,
CCD7, CCD8, CcdA, CCH, CCL, CCR1, CCT, CDC48B, CDF3, CDKD1;1, CDPK19, CEF, CEP1, CEP2, CEP3, CER3, CER4, CES101, CESA1, CESA2, CESA5, CESA9, CHAL, ChiC, CHR11,
CHR34, CHR8, CHX10, CHX16, CHX17, CHX21, CHX27, CHX3, cICDH, CID9, CINV2, CIP1, CIP111, CIP7, CIPK1, CIPK12, CIPK15, CIPK16, CIPK17, CIPK23, CIPK25, CIPK26, CIPK5, CIPK7, CIPK8,
CIPK9, CKL6, CKX1, CKX2, CKX3, CKX5, CKX7, CLASP, CLC-A, CLC-B, CLE12, CLE14, CLE18, CLE19, CLE2, CLE26, CLE27, CLE4, CLE40, CLE41, CLE5, CLE7, CLL1, CLL2, CLT3,
CLV3, CML11, CML30, CMT1, CNBT1, CNGC17, CNGC4, COL5, COL9, COPT5, COR314-TM2, COR413-PM1, COR47, CP1, CPK14, CPK20, CPK26, CPK27, CPK4, CPK6, CPR1, CPUORF47, CR88, CRA1, CRCK1,
CRCK3, CRF10, CRF2, CRF3, CRK1, CRK14, CRK16, CRK22, CRK24, CRK25, CRK3, CRK34, CRK36, CRK37, CRK4, CRK40, CRK41, CRLK1, CRR2, CRTISO, CRU2, CSI1, CSLA02, CSLA03, CSLB03,
CSLB04, CSLC12, CSLC5, CSLG1, CSN5A, CSN5B, CSTF77, CSY1, CTC1, CUC1, CUC3, CVP2, CW14, CW7, cwINV4, cwINV6, CWLP, CXE17, CXE20, CXIP2, CYC3B, CYCA2;1, CYCA3;4, CYCB1;3, CYCD5;1,
CYCD6;1, CYCP3;2, CYCP4;1, CYN, CYP51G1, CYP702A3, CYP702A4P, CYP702A7P, CYP705A12, CYP705A19, CYP705A22, CYP705A24, CYP705A3, CYP705A5, CYP705A9, CYP707A1, CYP710A1, CYP710A2, CYP710A3, CYP715A1, CYP718, CYP71A12, CYP71A14, CYP71A16, CYP71A19,
CYP71A20, CYP71B11, CYP71B12, CYP71B16, CYP71B22, CYP71B26, CYP71B37, CYP71B7, CYP72A14, CYP72A9, CYP72C1, CYP76C7, CYP76G1, CYP77B1, CYP78A10, CYP78A6, CYP79C2, CYP81D1, CYP81D3, CYP81D6, CYP81F4, CYP82C4, CYP82F1, CYP83B1, CYP86A7,
CYP87A2, CYP90D1, CYP94B1, CYP94C1, CYP94D2, CYP96A13, CYP96A15, CYP96A4, CYP96A5, CYP96A8, CYP96A9, CYP97A3, CYP98A3, CYSB, CYSD2, CYT1, CYTC-1, D-CDES, DA1, DABB1, DAD1, DAG1, DAG2, DAR2, DAR6,
DAR7, DBP1, DCL1, DD18, DDB1A, DDB1B, DDF1, DEAR2, DEG16, DEG3, DEG8, DEG9, DEK1, DELTA-TIP, DEP, DER2.1, DES-1-LIKE, DES1, DEX1, DFL1, DGD2, DGK2, DGK3, DGK4, DGL,
DGL1, DHDPS2, DI21, DIN2, DIN4, DIP2, DIR6, DIS2, DIT2.1, DL1C, DML3, DMP2, DMR6, DMS11, DND1, DOF2.4, DOF4.7, DOF6, DOG1, DOGT1, DOT1, DOT5, DPA4, DPD1, DPE1,
DRB2, DREB26, DRM2, DRNL, DRP3A, DRT100, DSEL, DUF6, DUR3, DVL21, DWF1, DWF4, DXR, DYW1, E2F3, EBF1, ECHID, ECS1, ECT8, EDA11, EDA12, EDA24, EDA6, EDM2, EDR2,
EER4, EGL3, EIF3C, eIF6A, EIR1, ELF3, ELF4-L2, ELF5A-1, ELF8, ELP1, emb1067, emb1138, emb1211, emb1579, EMB1873, EMB1895, EMB2001, EMB2083, EMB2247, EMB2296, emb2410, EMB25, emb2738, EMB2758, EMB2770,
EMB2773, EMB2788, EMB3108, EMB3114, EMB3129, EMB3142, EMB3147, EMF1, EML4, ENDO3, ENDO4, ENODL14, ENODL16, ENODL18, ENODL20, ENODL8, ENODL9, ENP, ENT6, ENT7, EP1, EPF2, ERD2, ERD5, ERD6,
ERF-1, ERF14, ERF15, ERF38, ERF6, ERF71, ERL1, Erv1, ESC, ESE2, ESE3, ESL1, ESR1, ETC2, ETFQO, ETR2, ETT, EX2, EXGT-A3, EXL3, EXL4, EXL6, EXO70A1, EXO70D1, EXO70H5,
EXO70H7, EXP3, EXPA1, EXPA12, EXPA14, EXPA15, EXPA17, EXPA18, EXPA4, EXPA6, EXPA7, EXPA9, EXPB1, EXT3, EXT4, FAAH, FAB1C, FAD3, FAF2, FAH1, FAP2, FAR1, FAR5, FAS1, FAS2,
FAS4, FBH1, FBH2, FBH4, FBS2, FBS3, FBS4, FCA, FD, FD1, FD3, FdC2, FDH, FED A, FEI1, FEY, FIP1, FIP2, FKBP13, FLA1, FLA14, FLA18, FLA3, FLA5, FLP1,
FLS2, FLS3, FMO GS-OX4, FMO1, FNR1, FOLK, FOP1, FP3, FPF1, FRB1, FRS10, FRS3, FRS8, FRUCT5, FSD1, FT, ftsh3, ftsh7, FUS6, FUT11, FUT12, FUT4, FWA, G18E, G18F,
GA1, GA2, GA20OX2, GA20OX3, GA2OX2, GA2OX4, GA2OX6, GA2OX8, GA3OX1, GA3OX2, GA3OX3, GAD, GAD2, GAD3, GAD4, GAE5, GAE6, GALS1, GALS3, GASA4, GASA5, GATA12, GATA13, GATA14, GATA20,
GATA6, GATL10, GATL2, GATL3, GAUT11, GAUT12, GAUT7, GBF6, GCL1, GCR1, GCS1, GDH1, GDI2, GDU2, GDU3, GDU4, GEX1, GFA2, GGH2, GGP1, GGPS6, GH3.17, GH9A4, GH9B1, GH9B10,
GH9B12, GH9B13, GH9B15, GH9B17, GH9B18, GH9C1, GH9C2, GH9C3, GHS1, GID1A, GID1B, GID1C, GIK, GILT, GIP2, GIS, GL2, GL22, GLC, GlcNAc1pUT1, GlcNAc1pUT2, GLIP2, GLIP3, GLIP5, GLK2,
GLL22, GLP5, GLP6, GLP9, GLR2, GLR2.1, GLR2.6, GLR2.7, GLTP1, GLTP3, GLU2, GLUR2, GLX2-4, GLYI4, GLYI7, GLYR1, GMI1, GNC, GONST3, GONST4, GPAT6, GPRI1, GPT1, GR-RBP1, GR1,
GRF2, GRF3, GRF4, GRF6, GRI, GRL, GRP23, GRV2, GRX480, GSL03, GSL04, GSL09, GSL10, GSL12, GSO1, GSR2, GSTF10, GSTF14, GSTU11, GSTU19, GSTU23, GSTU25, GSTU26, GSTU28, GSTU3,
GSTU8, GSTU9, GT2, GTG2, GTL1, GTR2, GulLO3, GulLO5, GUN1, GUT15, GXMT1, H2AXA, HA1, HA3, HA9, HAB2, HAC1, HAC5, HAK5, HAL3A, HAM1, HAM4, HAP13, Haspin, HAT1,
HAT14, HAT2, HAT22, HAT3, HAT9, HB-1, HB-12, HB-2, HB-3, HB17, HB21, HB23, HB26, HB28, HB32, HB33, HB34, HB6, HCA2, HCC2, HCF208, HDA6, HDG10, HDG3, HDG8,
HDK, HDT4, HEMA1, HEMA3, HEMG2, HEXO3, HFR1, HINT4, HIPL2, HIPP21, HIRA, HISN6B, HK5, HKL1, HL, HLL, HMA2, HMG1, HMGA, HMGB1, HMGB3, HO2, HOL1, Hop1, HP6,
HPL1, HPT1, HRS1, HSD2, HSF A4A, HSF4, HSFA7A, HSFB3, HSFC1, HSI2, HSL1, HSL2, Hsp70-2, HSP81-2, HSP90.1, HTA2, HTH, HUA1, HVA22C, HVA22G, HVA22J, HWI1, HXK1, HY5, HYD1,
IAA18, IAA19, IAA6, IAA7, IAMT1, IBH1, IBM1, ICE1, ICK5, ICME-LIKE1, ICR1, IDD11, IDD14, IDD4, IDD5, IDL1, IDL3, IGMT1, IGMT5, ILL3, ILL6, ILR2, ILR3, IMPA-4, IMS2,
IND, INO, INVH, IPT1, IPT7, IPT9, IQD12, iqd15, IQD18, IQD19, IQD24, IQD25, IQD26, IQD29, IRT1, IRX12, IRX14, ISA1, ISU3, IVD, J20, JAG, JAL22, JAL23, JAL33,
JAL34, JAZ1, JAZ3, JAZ4, JLO, JMJ18, JMT, JOSL, JR1, KAI2, KAN, KAN2, KAN3, KASI, KAT3, KCR1, KCS13, KCS19, KCS2, KCS3, KCS9, KDR, KEA3, KEA5, KEU,
Kin3, KING1, KIPK, KLCR2, KNAT1, KNAT2, KNAT4, KNAT6, KRP2, KRP6, KT1, KT5, KTF1, KUP6, LAC17, LACS1, LACS2, LACS9, LAG13, LATE, LAX1, LAX3, LAZ5, LBD11, LBD13,
LBD25, LBD26, LBD27, LBD29, LBD33, LBD37, LBD9, LBO1, LCD1, LCR12, LCR14, LCR15, LCR16, LCR19, LCR20, LCR22, LCR26, LCR29, LCR35, LCR4, LCR49, LCR5, LCR50, LCR7, LCR75,
LCR83, LDL2, LEA18, LECRKA4.2, LEP, LEW3, LFR, LHCA4, LHCB3, LHT1, LIL3:1, LINC3, LIP1, LLG1, LNG1, LOB, LOG1, LOG2, LOG7, LOG8, LOG9, LON2, LON4, LOV1, LOX1,
LOX3, LOX4, LOX5, LPA19, LPD1, LPR1, LPR2, LpxA, LpxK, LRB3, LRE, LRL1, LRL2, LRR XI-23, LRX3, LSH10, LSH3, LSH4, LSH5, LSH6, LSH7, LTL1, LTP, LTP2, LTP3,
LTP4, LTPG2, LUG, LUP1, LUP5, MAB1, MAC5C, MAD1, MAF3, MAF5, MAG2, MAKR2, MAKR3, MAKR4, MAKR5, MAKR6, MAM1, MAN1, MAN2, MAN7, MAP1C, MAP1D, MAP65-7, MAPKKK14, MAPKKK20,
MAPR3, MBD7, MC6, MCM9, MDHAR, MDO1, MDP40, MED8, MED9, MEE15, MEE29, MEE3, MEE4, MEE5, MEE62, MEE66, MEE9, MEF3, MEKK3, MEMB11, MES1, MES17, MET1, MGD2, MGP3,
MHX, MIF3, MIOX5, MIR158b, MIR160a, MIR160c, MIR163, MIR164c, MIR166a, MIR166b, MIR166e, MIR166f, MIR166g, MIR167a, MIR167d, MIR168a, MIR170, MIR172c, MIR2111a, MIR2111b, MIR319b, MIR390a, MIR391, MIR393a, MIR393b,
MIR396a, MIR396b, MIR397a, MIR399a, MIR399b, MIR426, MIR771, MIR826a, MIR844, MIR850, MIR862, MIR867, MIR869, MIZ1, MKK7, MKP1, MKS1, ML1, ML4, ML5, MLO11, MLO12, MLO3, MLP-300B, MLP28,
MLP329, MLP34, MLP423, MLP43, MNP, MOR1, MORF9, MOS14, MP, MPK15, MPK18, MPK20, MPK5, MPK9, MPL1, MRH1, MRN1, MRPL11, MS2, MSH4, MSI3, MSL10, MSL3, MSL4, MSL6,
MSRA5, MSRB9, MSS1, MT2A, MTN1, MUB1, MUB5, MUM2, MUR1, MUR4, MYB0, MYB105, MYB108, MYB114, MYB117, MYB118, MYB12, MYB120, MYB122, MYB13, MYB14, MYB2, MYB25, MYB26, MYB27,
MYB28, MYB31, MYB34, MYB36, MYB37, MYB4, MYB40, MYB42, MYB43, MYB45, MYB47, MYB48, MYB50, MYB51, MYB53, MYB55, MYB58, MYB59, MYB61, MYB62, MYB63, MYB68, MYB7, MYB70, MYB73,
MYB74, MYB76, MYB78, MYB82, MYB83, MYB84, MYB86, MYB87, MYB90, MYB93, MYB94, MYB95, MYB96, MYBC1, MYC2, NAC012, NAC014, NAC015, NAC023, NAC046, NAC047, NAC052, NAC074, NAC075, NAC076,
NAC084, NAC086, NAC1, NAC101, NAC105, NAC2, NAC3, NAC6, NACA2, NAD-ME1, NAD-ME2, NADK1, NADK3, NADP-ME2, NAGS1, NAI1, NAK, NAKR2, NAMT1, NANA, NAP, NAP5, NAS2, NAS3, NAS4,
NAXT1, NCED3, NDA2, NDB1, NdhS, NEDD1, NEK2, NEK3, NET1B, NET2B, NF-YA1, NF-YA4, NF-YA8, NF-YB5, NF-YC11, NF-YC12, NFD3, NFD6, NFU1, NFU3, NGA1, NHX2, NHX3, NHX5, NiaP,
NIC1, NIC3, NIP1, NIP1;2, NIP3;1, NIP5;1, NIP6;1, NIT1, NIT2, NLP1, NOF1, NOGC1, NOI, NOL, NP2, NPC1, NPC3, NPC6, NPG1, NPGR1, NPQ7, NPR1, NQR, NRAMP6, NRB4,
NRP1, NRPB5, NRPB6B, NRPC2, NRS/ER, NRT1.1, NRT1.5, NRT1.7, NRT1:2, NRT2.3, NRT2.5, NS1, NSH3, NSI, NSP1, NSP3, NSP4, NST-K1, NST1, NTL, NTRC, NUA, NUC, NUDT16, NUDT17,
NUDT8, NUDX13, NUDX15, NUDX25, OBP1, OBP2, OCT1, OCT2, OCT4, OEP80, OFP1, OFP13, OFP15, OFP4, OFP6, OFP7, OFP9, OLEO4, OLI2, OMTF3, OPT3, OPT5, OPT6, OPT9, ORC5,
ORP1D, ORP2B, OSB3, OSM34, OTP81, OTS2, OXS2, OZF2, P1R1, P1R3, P40, P5CS1, P5CS2, PAA1, PAE1, PAKRP1, PAO2, PAO4, PAP1, PAP10, PAP11, PAP14, PAP24, PAP3, PAP7,
PAP8, PAPP2C, PAPS3, PAR2, PARP1, PARVUS, PAT1, PBG1, PBP1, PBS2, PCAP1, PCME, PCR1, PCR11, PCR2, PD1, PDC3, PDE135, PDE149, PDE312, PDE327, PDE331, PDE334, PDE338, PDF1,
PDF2, PDIL1-2, PDIL1-5, PDLP3, PDLP6, PDLP8, PECT1, PEL1, PEN1, PEN3, PEP7, PEPR1, PERK1, PERK10, PERK2, PETE1, PFA-DSP1, PFA-DSP2, PFD1, PFD5, PFK1, PFK6, PGL2, PGL5, PGN,
PGP1, PGR7, PGRL1B, PGSIP3, PGSIP7, PHB3, PHB4, PHL1, PHO2, PHOS34, PHOT1, PHR1, PHS1, PHT1;5, PHT4;1, PHT4;2, PHT4;3, PHT4;5, PI, PI4K GAMMA 7, PID2, PIF3, PIF4, PIL2, PIL5,
PIL6, PIN3, PIN8, PIP1;4, PIP1A, PIP1C, PIP2;5, PIP2B, PIP3, PIP5K2, PIP5K9, PIRL3, PIRL5, PIT1, PK3, PKL, PKp3, PKR2, PLA2-ALPHA, PLC1, PLC2, PLC8, PLDALPHA3, PLDP1, PLL1,
PLP1, PLPB, PLT1, PMAT2, PME1, PME2, PME61, PMEI1, PMH2, PMR5, PMSR2, PMT1, PMT2, PMT5, POK1, POK2, POL, POP2, PP2-A13, PP2-A14, PP2-A15, PP2-A4, PP2-B12, PP2-B14, PP2-B15,
PP2A-1, PP2AA3, PP2CA, PP7, PPa3, PPC3, PPCK1, PPDK, PR5K, PRA1.B2, PRE1, PRE5, PRK1, PRK2A, PRN, PROPEP1, PROPEP3, PRORP1, PRP4, PRP40A, PRR5, PRS, Prx37, PRXR1, PSAH-1,
PSB27, PSB28, PSBQA, PSBY, PSD, PSF1, PSK3, PSK6, PSRP3/1, PSS1, PTAC12, PTAC16, PTEN1, PTF1, PTI1-4, PTL, PTM, PUB25, PUB26, PUB29, PUB9, PUM1, PUM11, PUM13, PUM15,
PUM23, PUM8, PUP1, PUP11, PUP14, PUP19, PUX2, PWD, PYD1, PYD4, PYK10, PYL11, PYL12, PYL6, QWRF2, QWRF8, RABA1e, RABA1i, RABA2c, RABA2D, RABA3, RABA5d, RABA6b, RABC2A, RABG1,
RAC10, RAD50, RAD51B, RAD51C, RALF23, RALFL15, RALFL27, RALFL30, RALFL33, RALFL4, RALFL7, RALFL9, RAN1, RAN4, RAP2.2, RAP2.6, Rap2.6L, RAP2.7, RAP2.9, RAV1, RAX2, RBE, RBL, RBL1, RBL2,
RBL4, RBP-DR1, RBP1, RCAR1, RCAR3, RD19, RD2, RD21A, RD28, RDR2, RECQ4B, RECQL2, RecQl3, REM1, REV, RFO1, RGA1, RGD3, RGE1, RGF3, RGLG2, RGP4, RH1, RHA1, RHC2A,
RHD1, RHL41, RHS8, RIC5, RIN13, RIN4, RING, RIP4, RIPK, RKL1, RL4, RL5, RL6, RLK1, RLK902, RLM3, RLP1, RLP20, RLP21, RLP28, RLP30, RLP32, RLP34, RLP44, RLP51,
RLP56, RLT2, RNS1, ROC2, ROC7, ROP9, ROPGAP3, ROPGEF10, ROPGEF3, ROT3, RPL, RPL23AA, RPN5B, RPP4, RPS18C, RPS5B, RPT2a, RR10, RR12, RR13, RR16, RR19, RR2, RR22, RR24,
RRA3, RS2Z32, RSL1, RSL2, RSL4, RSR4, RSU1, RSZ22a, RTFL12, RTFL14, RTFL16, RTFL17, RTFL2, RTFL21, RTFL3, RTFL5, RTFL8, RTFL9, RTNLB13, RTV1, RUP1, RUP2, RUS6, RUXF, RVE2,
RXW8, SAB, SAC51, SADHU1-2, SADHU4-1, SAG13, SAG20, SAG21, SAG29, SAH7, SAM-2, SAMC1, SAR2, SARK, SAUR21, SAUR36, SAUR75, SAUR9, SBE2.2, SBH2, SBP3, SBT3.12, SBT4.13, SC3, SCAMP3,
SCAR4, SCL14, SCO3, SCPL11, SCPL12, SCPL13, scpl18, SCPL19, scpl2, scpl22, scpl23, scpl25, scpl28, scpl3, SCPL32, scpl33, SCPL34, scpl38, scpl39, scpl40, SCPL45, scpl48, scpl50, SCPL51, SCRL16,
SCRL17, SCRL4, SCRL9, SDE3, SDG25, SDG29, SDG38, SDG40, SDH8, SDP6, SDR1, SDR2, SDR4, SEC15B, SEC5B, SEH, SEP3, SFGH, SFP1, SFP2, SFR2, SGP1, SGR5, SGR9, SGT1A,
SHN3, SHOT1, SHR, SHY2, SIAR1, SIEL, SIM, SINAT2, SIP1, SIP1A, SIP2;1, SIP3, SIP4, SIR, SK 11, SK16, SK2, SK20, SK6, SKIP6, SKL2, SKOR, SKP2B, sks10, sks12,
sks14, sks16, SKS2, SKS6, SKU5, SLAH3, SLK1, SLK2, SLP3, SLY1, SLY2, SMAP1, SMG7, SMT3, SNF7.1, SNL4, SNOR111, SNRK2-8, SNRK2.2, SNRK2.3, SNRK2.5, SNRK2.7, SOB3, SOFL2, SOL1,
SOS1, SOS2, SOT7, SP1L3, SPA3, SPIK, SPK1, SPL12, SPL4, SPO11-2, SPPA, SPPL4, SPPL5, SPR1, SPS2F, SPX4, SPY, SQE6, SQP1, SQP2, SR1, SR34a, SRF2, SRF3, SRF5,
SRF6, SRF7, SRF8, SRFR1, SRP2, SRS3, SRT2, SS2, SSL1, SSL2, SSP4, SSR16, ST2A, ST4C, STK, STN8, STP1, STP11, STP2, STR16, STRS1, STT3A, STY17, SUC1, SUC2,
SUC9, SUE4, SULTR1;3, SULTR3;1, SULTR3;2, SULTR3;4, SUMM2, SUP, SURF1, SUS4, SUT4, SUVH6, SVB, SVL1, SVL2, SVP, SVR7, SWAP70, SWEET1, SWEET11, SWEET13, SWEET14, SWEET2, SWEET4, SWEET7,
SWEET8, SWN, SYN4, SYP125, SYP21, SYTA, SYTB, SYTD, TAAC, TADA, TAF11, TAF12, TAO1, TAS1C, TAS2, TBL16, TBL19, TBL2, TBL25, TBL26, TBL28, TBL38, TBL39, TBL41, TBL42,
TBL45, TCH3, TCP10, TCP11, TCP12, TCP14, TCP15, TCP16, TCP17, TCP3, TCP4, TCP9, TCX2, TDT, TEM1, TES, TET14, TET3, TET4, TET9, TFL1, TGA10, TGA3, TGA7, TH9,
THI2.2, THIC, THO1, TI1, Tic20-IV, TIM44-2, TINY2, TIP, TIP2;2, TIP3;1, TIR1, TKI1, TL29, TLL1, TLP10, TMKL1, TMO6, TMT2, tny, TOC64-III, TOC64-V, TOM1, TOM22-V, TOM40, TOM6,
TOR, TOZ, TPC1, TPD1, TPK2, TPK4, TPL, TPPB, TPPD, TPPF, TPPG, TPPH, TPR12, TPR15, TPR16, TPS03, TPS04, TPS10, TPS4, TPX1, TPX2, TRFL2, TRFL8, TRFL9, TRM11,
TRM17, TRM21, TRM23, TRM26, TRM27, TRM33, TRM9, TRO, TRP1, TRZ4, TSA1, TSL, TSM1, TT1, TT7, TTA1, TTG1, TTG2, TTL, TTL2, TTL3, TTL4, TTN8, TUA5, TUA6,
TUB1, TUB2, TUB5, TUB6, TUB8, TUB9, TUF, TXND9, U1.5, U3B, UBC10, UBC13, UBC17, UBC9, UBP17, UBP23, UBP3, UBQ12, UBQ7, UCN, UCNL, UEV1D-4, UGD3, UGE5, UGT71C2,
UGT71C3, UGT73B3, UGT73C7, UGT74D1, UGT74F2, UGT78D3, UGT84A1, UGT84B2, UGT87A2, UGT88A1, UGT89B1, UKL3, UKL5, UMAMIT11, UMAMIT13, UMAMIT17, UMAMIT20, UMAMIT26, UMAMIT28, UMAMIT30, UMAMIT31, UMAMIT33, UMAMIT34, UMAMIT36, UMAMIT41,
UMAMIT42, UMAMIT45, UMAMIT46, UMAMIT47, UMAMIT6, UNE12, UNE2, UNE9, UPB1, UVH3, UVR3, UXS3, VAG2, VAMP725, VCS, VDAC1, VDAC5, VEL1, VEL2, VFB2, VHA-A1, VHA-A3, VIIIB, VIK, VIM4,
VIN3, VIT1, VLN4, VND1, VND7, VOZ1, VPS24.2, VPS35B, VSP1, VSP2, VSR3, VSR6, WAG1, WAKL5, WAVH1, WES1, WIN2, WIP3, WIT2, WLIM2a, WNK1, WNK2, WNK4, WNK9, WOX13,
WOX2, WOX4, WPP3, WRI1, WRI4, WRKY12, WRKY14, WRKY23, WRKY27, WRKY28, WRKY38, WRKY46, WRKY49, WRKY54, WRKY55, WRKY56, WRKY57, WRKY6, WRKY61, WRKY64, WRKY69, WSD1, XBAT31, XCT, XDH2,
XERICO, XIB, XIG, XIK, XIP1, XLG1, XND1, XPL1, XPO1A, XRCC3, XRI1, XRN2, XTH14, XTH15, XTH2, XTH24, XTH26, XTH30, XTH31, XTH32, XTH4, XTH6, XTH7, XYL4, XYLT,
XYP2, Y14, YAB2, YLMG1-2, YLS9, YUC11, YUC2, YUC3, YUC4, YUC5, YUC7, YUC8, YUC9, YY1, Z-ISO, ZAR1, ZAT7, ZFHD1, ZFP1, ZFP10, ZFP2, ZFP4, ZFP5, ZFP6, ZIP1,
ZIP12, ZIP2, ZIP3, ZIP6, ZIP8, ZPR3, ZTL, ZW18, ZW2, ZW9
